# Pluripotency cells, Blood

Organism: Mus musculus
Source: singleCellBase
Tissue: Blood

Markers, PMID 33054971 (1):
Pou5f1

Subtypes: Pluripotent stem cells
Papers: GATA6 mutations in hiPSCs inform mechanisms for maldevelopment of the heart, pancreas, and diaphragm
